# epilepsy, progressive myoclonic, 12

Organism: Homo sapiens
Source: GenCC gene-disease validity submissions

Genes (1):
- SLC7A6OS (solute carrier family 7 member 6 opposite strand): limited (autosomal recessive, Labcorp Genetics (formerly Invitae)) PMID:33085104; limited (autosomal recessive, PanelApp Australia) PMID:33085104

Identifier: MONDO:0030936
